GO term: hexose metabolic process
Species: Rattus norvegicus
Database: Gene Ontology annotations
Description: The chemical reactions and pathways involving a hexose, any monosaccharide with a chain of six carbon atoms in the molecule.
Identifier: GO:0019318
Synonyms: hexose metabolism
Parent terms: is a monosaccharide metabolic process
Child terms with annotated genes: fructose metabolic process (8); fucose metabolic process (5); glucose metabolic process (130); galactose metabolic process (13); mannose metabolic process (10); hexose biosynthetic process (52); hexose catabolic process (40)
Aspect: biological process
Evidence codes: IEA electronic annotation

Genes annotated directly: involved in, IEA (6):
Hk1, Hkdc1, Hk2, Gck, Galm, Hk3

Further genes annotated to more specific terms (154):
AABR07071101.1, AC110981.1, Adcy10, Adipoq, Adpgk, Akr1b1, Akt1, Akt2, Aldh1a1, Aldoa, Aldob, Aldoc, Apod, Atf3, Atf4, B4galt1, Bad, Bcl2l13, Bola3, Brat1, Cartpt, Cbr2l1, Cd101, Chst1, Chst15,
Cpt1a, Crem, Crtc2, Cry1, Dcxr, Eno1, Eno2, Eno3, ENSRNOG00000063421, ENSRNOG00000066746, Errfi1, Fabp1, Fabp5, Fam3a, Fbn1, Fbp1, Fbp2, Foxk1, Foxk2, Fpgt, Fuca1, Fuca2, Fuom, G6pc1, G6pc3,
G6pd, Gale, Galk1, Galk2, Galt, Gapdh, Gapdhl10, Gapdhl2, Gapdhl3, Gapdhl6, Gapdhs, Gckr, Gdpgp1, Glb1, Glb1l, Glb1l3, Glyctk, Got1, Gpd1, Gpd2, Gpi, Gpt2, H6pd, Hectd4, Hsd17b14,
Iapp, Igfbp1, Inppl1, Ins2, Kbtbd2, Kcnj11, Kcnq1, Khk, Lep, Lipa, LOC108352348, LOC134480667, LOC134480898, LOC134483923, LOC246267, Lrp5, Man2a1, Man2a2, Man2b1, Man2b2, Man2c1, Mapk14, Mdh2, Mgat1, Mir100hgl,
Mir423, Mpi, Myc, Nisch, Npy1r, Oas1a, Oma1, Onecut1, Pc, Pck1, Pck2, Pdx1, Per2, Pfkfb1, Pfkfb2, Pfkfb3, Pfkfb4, Pfkl, Pfkm, Pfkp, Pgam1, Pgam2, Pgk1, Pgk2, Pgm1,
Pgm2, Pik3ca, Pik3r1, Pkm, Pkml1, Pmm1, Pmm2, Ppargc1a, Prkaa1, Rbp4, Sds, Serp1, Serpina12, Slc25a11, Slc25a13, Slc37a4, Slc39a14, Snord33, Snord34, Snord35a, Sord, Tcf7l2, Tfap2b, Tkfc, Tnf,
Tpi1, Tpi1l2, Usf1, Wdtc1
